# cranioectodermal dysplasia 4

Organism: Homo sapiens
Source: GenCC gene-disease validity submissions

Genes (1):
- WDR19 (WD repeat domain 19): strong (autosomal recessive, Labcorp Genetics (formerly Invitae)) PMID:22019273 PMID:23683095; definitive (autosomal recessive, G2P) PMID:22019273

Identifier: MONDO:0013719
